Relations of Homo sapiens ZBED5 in curated interaction databases, through Pathway Commons

ZBED5 interacts with AMIGO1 (BioGRID) [PMID 33961781]; CCND1 (BioGRID) [PMID 21654808]; ERG (IntAct) [PMID 35914814]; FGFR3 (IntAct) [PMID 34591642]; HNF1A (BIND) [PMID 14988562]; MYC (BioGRID) [PMID 29467282]; SMAD4 (IntAct/BioGRID/HPRD) [PMID 15231748]; TAF1 (BIND) [PMID 12808131].